# combined or isolated pituitary hormone deficiency 8

Organism: Rattus norvegicus
Source: Alliance of Genome Resources disease annotations
Evidence codes: IEA electronic annotation

A combined pituitary hormone deficiency that has material basis in heterozygous mutation in the ROBO1 gene on chromosome 3p12.

Associated genes (1):
- Robo1 (roundabout guidance receptor 1): implicated via orthology, IEA based on ROBO1 (Hsa)

Identifier: DOID:0061018
Synonyms: Combined Pituitary Hormone Deficiency 8; CPHD8
Parent terms: is a autosomal dominant disease; is a combined pituitary hormone deficiency
